Gene set: MP_PERSISTENCE_OF_HYALOID_VASCULAR_SYSTEM
Species: Mus musculus
Database: MSigDB 2026.2.Mm, Mammalian Phenotype Ontology
Description: failure of the degeneration of the transient vascular system of the eye during development, that normally nourishes the retina, immature lens and primary vitreous of the developing eye
Exact source: MP:0001289

Members (233):
Abca13, Adamtsl4, Agap1, Akr1d1, Alas1, Alg11, Alox15, Angpt2, Apaf1, Aptx, Arhgap44, Atf7, Atg14, Atl1, Atn1, Atp11b, Atp1b1, Axin2, Bcorl1, Bltp1, Bmp4, Btbd19, Cacna2d2, Calhm2, Casp2,
Casz1, Cbx2, Ccbe1, Ccnt1, Cdk5rap3, Chrnb2, Cidec, Cldn13, Clec5a, Clstn1, Col18a1, Col4a5, Colgalt2, Coq6, Cox5b, Crabp1, Csnk1g2, Cstf3, Cthrc1, Cxcr4, Cyb561a3, Cyba, Cyp4f14, Cyp7a1, Dbnl,
Dnai7, Dnajb11, Dnase1l2, Dnm1l, Dnmt3l, Dst, Eef1akmt2, Eif2s2, Eif3f, Elp4, Emilin3, Etfb, Fads6, Fah, Fam120b, Fam162a, Fancd2, Fbxo30, Fgd5, Fgfr1op2, Fhip2a, Fmnl3, Foxn2, Fpr3, Frmd6,
Fst, Fzd4, Gabrg2, Galk2, Gfpt1, Gmps, Gne, Gnpat, Gper1, Hacd1, Hmbox1, Hmmr, Hnf4a, Hsbp1l1, Ift81, Ints10, Ints15, Irgc, Kansl1l, Kctd1, Kifc2, Kirrel1, Klf7, Klhdc10, Klhl12,
Lactb, Lama1, Lef1, Lmcd1, Lpp, Lrp5, Mapt, Me2, Mettl23, Mettl5, Mfsd1, Mid1, Mocs2, Mrpl18, Msi2, Muc5ac, Mynn, Myo10, Myo7a, Myoz1, Nadk2, Nbas, Ncoa3, Ncor2, Nifk,
Nr2e1, Nr2f1, Nr6a1, Nt5dc1, Ntf5, Nucks1, Orc6, Ostf1, Pcdh18, Pcnt, Pcsk1, Pdcd7, Pdhx, Pdzrn3, Pfkm, Pi16, Pip5k1c, Plac8, Plxna4, Pnma8b, Ppia, Prc1, Prkcz, Prkd2, Ptma,
Ptpn18, Ptpru, Pygo2, Qars1, R3hcc1l, Rab11a, Rab19, Rab3gap2, Rabgap1, Rad51ap1, Ralgapa2, Rarb, Rbbp8nl, Rbl2, Rbp4, Rcn1, Rfk, Ric8a, Riok3, Ror2, Rpl24, Rusc1, Rxfp3, Ryk, Sec14l4,
Sema3e, Septin2, Sesn1, Slc25a30, Slc2a5, Slc44a3, Slc6a20b, Sostdc1, Sox30, Sox4, Spi1, Spin1, Sptan1, Ssr1, Stmn4, Stx5a, Syde1, Synj1, Tada1, Tat, Tbc1d5, Tbx1, Tcf21, Tgds, Tgfb2,
Tgm6, Thop1, Tle3, Tmcc2, Tmsb10, Tomm40, Top2b, Tph2, Trp53, Tsc22d2, Tspan12, Tspan8, Tube1, Tusc3, Txnl1, U2af1, Ugt2b38, Usp38, Vangl2, Vcan, Vegfa, Wnt2b, Xbp1, Xdh, Ylpm1,
Zbtb12, Zbtb4, Zbtb43, Zc3h4, Zfc3h1, Zfp423, Zfp930, Zswim6
